Organism: Mus musculus
Source: MSigDB 2026.2.Mm, GO cellular component

Members (29):
- Fate1 (fetal and adult testis expressed 1)
- Atg5 (autophagy related 5)
- Bcl2l10 (Bcl2-like 10)
- Tomm20 (translocase of outer mitochondrial membrane 20)
- Selenon (selenoprotein N)
- Pkd1 (polycystin 1, transient receptor potential channel interacting)
- Canx (calnexin)
- Tmx1 (thioredoxin-related transmembrane protein 1)
- Serac1 (serine active site containing 1)
- Atad3a (ATPase family, AAA domain containing 3A)
- Itpr1 (inositol 1,4,5-trisphosphate receptor 1)
- Pdzd8 (PDZ domain containing 8)
- Psen1 (presenilin 1)
- Zfyve1 (zinc finger, FYVE domain containing 1)
- Psen2 (presenilin 2)
- Tmem41b (transmembrane protein 41B)
- Bcap31 (B cell receptor associated protein 31)
- Stx17 (syntaxin 17)
- Ahcyl1 (S-adenosylhomocysteine hydrolase-like 1)
- Vps13a (vacuolar protein sorting 13A)
- Atg14 (autophagy related 14)
- Clcc1 (chloride channel CLIC-like 1)
- Tmx2 (thioredoxin-related transmembrane protein 2)
- Acsl4 (acyl-CoA synthetase long-chain family member 4)
- Rab32 (RAB32, member RAS oncogene family)
- Mboat7 (membrane bound O-acyltransferase domain containing 7)
- Eif2ak3 (eukaryotic translation initiation factor 2 alpha kinase 3)
- Rab38 (RAB38, member RAS oncogene family)
- Tomm40 (translocase of outer mitochondrial membrane 40)

Gene set: GOCC_MITOCHONDRIA_ASSOCIATED_ENDOPLASMIC_RETICULUM_MEMBRANE_CONTACT_SITE
mitochondria-associated endoplasmic reticulum membrane contact site
Exact source: GO:0044233
